Organism: Xenopus laevis
Source: Alliance of Genome Resources disease annotations
Evidence codes: IEA electronic annotation

Associated genes (1):
- ndufs8.L (NADH:ubiquinone oxidoreductase core subunit S8 L homeolog): implicated via orthology, IEA based on NDUFS8 (Hsa)

Disease: nuclear type mitochondrial complex I deficiency 2
A nuclear type mitochondrial complex I deficiency that has material basis in homozygous or compound heterozygous mutation in the NDUFS8 gene on chromosome 11q13.2.
Identifier: DOID:0112083
Synonyms: MC1DN2
Parent terms: is a autosomal recessive disease; is a nuclear type mitochondrial complex I deficiency
